GO term: termination of RNA polymerase III transcription
Species: Sus scrofa
Database: Gene Ontology annotations
Description: A transcription termination process that completes the production of a primary RNA polymerase II transcript. RNA polymerase III has an intrinsic ability to terminate transcription upon incorporation of at least 4 contiguous U residues.
Identifier: GO:0006386
Synonyms: RNA polymerase III transcription termination; transcription termination from Pol III promoter; transcription termination from RNA polymerase III promoter
Parent terms: is a DNA-templated transcription termination; part of transcription by RNA polymerase III
Aspect: biological process
Evidence codes: IBA biological aspect of ancestor; IEA electronic annotation

Genes annotated directly (2):
- A0A287BNZ4: involved in, IBA; IEA
- POLR3K (RNA polymerase III subunit K): involved in, IBA; IEA

Genes annotated directly: involved in, IEA (10):
POLR1C, POLR3E, POLR3D, POLR1D, POLR3C, POLR3A, POLR3F, POLR3B, POLR2F, POLR2K
